oxidoreductase activity, acting on paired donors, with oxidation of a pair of donors resulting in the reduction of molecular oxygen to two molecules of water
Homo sapiens, Gene Ontology annotations

Catalysis of an oxidation-reduction (redox) reaction in which hydrogen or electrons are transferred from each of two donors, and molecular oxygen is reduced to two molecules of water.

Identifier: GO:0016717
Parent terms: is a oxidoreductase activity, acting on paired donors, with incorporation or reduction of molecular oxygen
Child terms with annotated genes: acyl-CoA desaturase activity (4); sphingolipid delta-4 desaturase activity (2); plasmanylethanolamine desaturase activity (1); sterol desaturase activity (2)
Aspect: molecular function
Evidence codes: IBA biological aspect of ancestor; IEA electronic annotation

Genes annotated directly (2):
- SCD5 (stearoyl-CoA desaturase 5): enables, IEA
- SCD (stearoyl-CoA desaturase): enables, IEA

Genes annotated directly: enables, IBA (5):
FADS1, FADS2, FADS2B, FADS3, FADS6

Further genes annotated to more specific terms (4):
- DEGS1 (delta 4-desaturase, sphingolipid 1)
- DEGS2 (delta 4-desaturase, sphingolipid 2)
- PEDS1 (plasmanylethanolamine desaturase 1)
- SC5D (sterol-C5-desaturase)
